# ETV7 (ETS variant transcription factor 7)

Organism: Homo sapiens
Source: ChEA3 tissue library, brain
Content: genes co-expressed with the factor in samples of this tissue

Co-expressed genes (300):
AC016831.6, AC005102.1, RP11-84C10.1, OCSTAMP, AC015977.5, LRIT2, RAP2B, GLYAT, FAM90A17, IL6STP1, RPS24P18, AC068831.17, UBQLN3, MORF4L1, HSPD1P16, RP11-104C4.6, SDS, OR13Z3P, RP11-174O3.3, RASSF9, CIMAP2, EEF1GP3, RP11-108K14.8, CCNG1P1, ZKSCAN7,
VAMP5, MRRFP1, CAMK2D, AL078584.1, AC073465.1, ANXA2, SLC22A16, RP11-1236K1.8, OCIAD2, HSPD1P15, F11R, RP11-1195F20.7, THPO, UBE2V2P3, RP11-12D5.5, RP3-408N23.4, RABEPKP1, MED7, RLIMP2, PARP9, GNG5B, CTTN, DTX3L, BTN3A1, SLC38A2,
TRIP6, GJA9, RHOJ, SAMD9, OAS2, FNDC3B, PARP12, AC098824.6, PAGE4, AC007041.2, ZNF875, SERINC5, SEC22B, NPHP3-ACAD11, OAS3, IL34, PARP14, SLC12A3, CSNK1A1, CA12, ARF6, TASOR, PON2, CTD-2140B24.4, MDS2,
GLIPR1, RPL18P13, KBTBD12, SEC23B, CDC42P3, RP11-10G12.1, RAB18, COPS8, MED28P7, RP11-432N13.2, PSMC1P1, TAS2R31, MAGT1, CHP1, HOXB7, DUXA, LGALS3BP, HNRNPA1P70, ADAM9, DUSP6, ARSJ, TMEM33, KITLG, RP11-420C9.1, RSAD2,
RPL9P31, RPL37P2, UBE2F-SCLY, ABHD12B, ACKR4, TRIM60P9Y, SRP19, RO60, CALU, DHPS, IFIH1, ETNK1, REEP3, NF2, RP11-465N4.2, RP11-232L2.1, SLFN12, SAMD9L, OR1X1P, CEP97, SH3BP4, RP11-439E19.6, EPSTI1, TRIB2, SNRPGP15,
EIF2AK2, GYG1P3, HSPE1-MOB4, RP11-231N9.1, RPL12P4, ADGRL4, ACTR3, IFIT2, SEPTIN2, S100A11, HELZ2, MMP16, KBTBD7, SPRY1, DCBLD2, NXPE2P1, APOM, HMGN2P25, RP11-32P22.1, AK4, IFIT3, CTC-352P4.1, ARF4, PSMB8, CLEC17A,
TSC22D2, PGAM1P11, HLX, ZNF484, HIGD1A, ADAM19, GTF2E1, H2BC27P, CTD-2571L23.9, PHKB, LGALS9, PNKDP1, NEURL2, DENND10P1, RCAN1, SLC15A2, MORF4L2, PAG1, CDH6, IFI16, PAFAH1B2, LAPTM4A, FYTTD1, RARS1, ABCA1,
TWF1, GNAI3, B3GALT1, TMBIM6, LAYN, C6orf62, LIMA1, PHLDA1, TMEM263, CD44, AMN1, MTMR11, RP11-564P9.1, SEL1L3, EIF4E, RP11-471G13.2, PPP1CB, FAM111A, CALB1, MX1, STAT1, CARINH, RSU1, TAP1, ZNF286A,
LARP4, MOB1A, DEDD, TMEM87B, LDHAL6EP, HSPE1P27, RPL19P21, UBE2H, MAML2, RP13-461N9.2, HPX, ACTB, ETV4, POGLUT1, CST8, DUSP18, TECRL, OASL, SDCBP, GLTPD2, RP11-179G8.1, RP11-355B11.1, DDAH1, TMEM63B, GBP1,
ANXA5, CTXN2, IAH1, ZFAND6, BZW1, STN1, CCNG1, MX2, ERMAP, RP11-665C16.1, SP1, RAB2B, RPL3P12, DECR1, RPL30P5, MED28P6, ARHGAP18, MT-CYB, PRC1, NTMT2, GNG12, ZNFX1, DDX60, SAR1B, TAS2R8,
HSFY1, ENAH, CRYZ, SNRPGP10, MATN2, CCL2, MTND4P19, RIGI, CD59, RP11-44N12.4, RP11-6B19.3, EIF2S3, MMADHC, AC007899.3, PAICS, AK4P6, MRPS33P2, IFI35, UTP4, ZFR, CMPK2, CD2AP, ZC3HC1, SEC31A, IGDCC4,
SLC41A2, ELOVL6, ACER2, IFIT1, TRIM21, TCEA1P3, APOL1, GLIS3, CNN1, ZNF436, LTA4H, TRIM55, MYL12A, WDR41, RAD51B, RP11-66C24.1, CGRRF1, CTD-2073O6.1, RUNX1, MYO1B, HIGD1AP13, FRMD8, BRAP, SLC38A8, OSMR
